PMC10743660__F3
Homo sapiens, Harmonizome dataset PFOCR Pathway Figure Associations 2024

Nexus of Inflammation-Induced Epithelial-Mesenchymal Transition and Lung Cancer Progression: A Roadmap to Pentacyclic Triterpenoid-Based Therapies (Pathway Figure Optical Character Recognition, )

Study: PMC10743660
Link: https://pfocr.wikipathways.org/figures/PMC10743660__F3.html
Set type: pathway
Association: protein-pathway associations extracted from figures in published literature
Measurement: association by literature curation

Genes (17):
TLR4, HMGB1, APC, CXCL12, IGF1R, UPF1, SMAD2, SMAD4, SRC, HGF, ANXA2, MYD88, CXCR4, SMAD3, IGF1, CTNNB1, PTEN
